Organism: Homo sapiens
Source: Enrichr library Rare Diseases AutoRIF ARCHS4 Predictions
Set type: genes associated with a disease
Resource: https://amp.pharm.mssm.edu/geneshot/

Genes (200):
ABCC1, ABCD1, ACIN1, ACTR2, ADAR, ADORA2A, AKT1, AMPD3, ANAPC2, ANKRD52, ANXA11, APH1A, ARAP1, ARHGEF11, ARHGEF2, ATXN2L, ATXN7L3, B4GALT5, BAG6, BCL3, BLTP2, CANT1, CAPNS1, CAPZB, CARM1,
CCAR2, CCDC71, CEBPB, CHMP4B, CHPF2, CMTR1, CNOT1, CNOT3, CPSF7, CSNK1G2, CTSZ, DCAF15, DHX37, DHX38, DLST, DNM2, DOT1L, EHBP1L1, EHD1, EIF3B, EIF4G1, ELF4, ELL, EPOP, ERF,
FAM120A, FBRS, FLII, FOSL2, FURIN, GAA, GAK, GANAB, GATAD2A, GCN1, GNAI2, GNB2, GRAMD1A, GRINA, GRN, HELZ2, HIRA, HNRNPL, HNRNPUL1, HTT, ICAM1, IER3, IGF2R, INCENP, INF2,
INPPL1, INTS1, ISY1-RAB43, KDM2A, KDM5C, KHNYN, KHSRP, KLF13, KLF16, LAMP1, LASP1, LILRB2, LMNB1, LRP10, LRRC59, MAFG, MAN2B1, MAPKAPK2, MGAT1, MGAT4B, MINK1, MOGS, MSC, MYH9, MYO9B,
N4BP1, NACC1, NECTIN2, NFKB1, NFKB2, NINJ1, NOP9, NUCB1, OGFR, PACSIN2, PBX2, PCNX3, PFKFB3, PHRF1, PI4K2B, PIK3R5, PIM3, PLAUR, PLCB3, PLEKHM2, PLXNB2, PNPLA6, POM121, PPIF, PPP6R1,
PRKCD, PRKCSH, PRPF8, PRRC2A, PTBP1, PTPN1, RAB35, RAB5C, RAPGEF1, RAVER1, RELB, REXO1, RIPK1, RNF19B, RRBP1, SART1, SBF1, SBNO2, SCAF1, SDF4, SEC16A, SEC61A1, SEPTIN9, SF1, SH3BP1,
SLC15A3, SLC39A7, SLC4A2, SMARCD2, SMG5, SOCS3, SP1, SPHK1, SQOR, SRC, SRCAP, SRRM2, STAT6, STK40, STRN4, SUPT6H, SURF4, SZRD1, TAOK2, TATDN2, TBC1D2B, TFE3, TGOLN2, TICAM1, TLN1,
TMEM127, TMEM259, TMEM63B, TNFAIP2, TNFRSF1B, TNIP1, TRAF1, TRAPPC10, TRIM25, TRIP10, TRIP12, TRRAP, U2AF2, UBE2Z, UNC93B1, UPF1, USP12, VASP, WDR1, WDR81, XAB2, ZC3H12A, ZDHHC5, ZNF710, ZNF865

Set: Stomach carcinoma
